Organism: Xenopus tropicalis
Source: Gene Ontology annotations
Aspect: molecular function
Evidence codes: IBA biological aspect of ancestor; IEA electronic annotation; ISS sequence or structural similarity

Genes annotated directly (4):
- spdl1 (spindle apparatus coiled-coil protein 1): enables, ISS; IEA
- clasp1 (cytoplasmic linker associated protein 1): enables, IBA
- cenpe (centromere protein E): enables, IEA
- cenph (centromere protein H): enables, IBA

GO term: kinetochore binding
Binding to a kinetochore, a proteinaceous structure on a condensed chromosome, beside the centromere, to which the spindle fibers are attached.
Identifier: GO:0043515
Parent terms: is a binding
